spondylolysis
Rattus norvegicus, Rat Genome Database disease ontology annotations

A bone structure disease that involves a defect located in lumbar vertebral column.

Identifier: DOID:2300
Synonyms: Spondylolyses
Parent terms: is a bone structure disease; is a spondylosis
Child terms with annotated genes: spondylolisthesis (1)
Evidence codes: ISO sequence orthology

Genes annotated directly (4):
- Piezo2 (piezo-type mechanosensitive ion channel component 2): ISO from ClinVar PMID:25741868
- Setbp1 (SET binding protein 1): ISO from ClinVar PMID:28492532
- Slc26a2 (solute carrier family 26 member 2): ISO PMID:26077908
- Spop (speckle type BTB/POZ protein): ISO from ClinVar PMID:25741868
